Regulator (lncRNA or gene): LOC728196
Species: Homo sapiens
Database: LncTarD

Positively regulated targets (1):
- TCF7 (transcription factor 7): Malignant glioma, ceRNA(miR-513c), tumorigenesis(+); PMID 30179681
